negative regulation of actin filament depolymerization (GO:0030835)
Mus musculus, miEAA, GO Annotations indirect mature

microRNAs (22):
- mmu-miR-129-1-3p
- mmu-miR-129-2-3p
- mmu-miR-149-5p
- mmu-miR-1b-5p
- mmu-miR-223-3p
- mmu-miR-297b-3p
- mmu-miR-3064-5p
- mmu-miR-3085-3p
- mmu-miR-324-3p
- mmu-miR-340-5p
- mmu-miR-362-5p
- mmu-miR-466a-3p
- mmu-miR-466b-3p
- mmu-miR-466c-3p
- mmu-miR-466d-3p
- mmu-miR-466e-3p
- mmu-miR-466f-3p
- mmu-miR-466p-3p
- mmu-miR-467f
- mmu-miR-467g
- mmu-miR-541-5p
- mmu-miR-9-5p
